Gene set: Adamantinoma
Species: Homo sapiens
Database: Harmonizome dataset DISEASES Text-mining Gene-Disease Association Evidence Scores 2025
Description: A bone cancer that is located_in almost exclusively in the long bones. (Human Disease Ontology, DOID_2776)
Set type: disease
Association: gene-disease associations from automated text-mining of biomedical literature
Measurement: association by text-mining

Genes (81):
CD99 EWSR1 CD99L2 NUTM1 NKX2-2 TP63 KRT5 SYP CCNB3 SMARCB1 PATZ1 ETV4 TLE1 FUS ETV1 NFATC2 KRT7 KRT14 KRT8 ZNF444 TFCP2 DUX4 MYOG KRT19 SSX2
WT1 KRT20 NAB2 MARCHF10 PAX8 ENO2 MYOD1 SPARC SMARCA5 SSX1 CD34 SP3 AFF2 FLI1 KRT18 GNAS NCOA2 NCAM1 SATB2 FDCSP PAX7 KIT PAX3 H3-3A SOX10
SMARCA4 DEK ESD CALB2 CDKN2A VGLL2 CALD1 TP53 PLXDC1 SSX4B SSX4 BGLAP CTNNB1 NKX3-1 SUPT6H PBX3 SPP1 ETV5 LEUTX RABEP1 PECAM1 ZNF592 PDPN MAML3 F8
GFAP MDM2 KRT17 STAT6 GATA3 KMT2D
